Organism: Homo sapiens
Source: miEAA, miRTarBase mature

microRNAs (2):
hsa-let-7b-5p, hsa-miR-155-5p

microRNA set: TPP2
